Organism: Homo sapiens
Source: Enrichr library Elsevier Pathway Collection
Set type: genes taking part in a curated pathway
Resource: http://www.transgene.ru/disease-pathways/

Genes (17):
- CHUK (component of inhibitor of nuclear factor kappa B kinase complex)
- IFNA1 (interferon alpha 1)
- IFNB1 (interferon beta 1)
- IRAK1 (interleukin 1 receptor associated kinase 1)
- IRAK4 (interleukin 1 receptor associated kinase 4)
- IRF5 (interferon regulatory factor 5)
- IRF7 (interferon regulatory factor 7)
- MAP3K7 (mitogen-activated protein kinase kinase kinase 7)
- MYD88 (MYD88 innate immune signal transduction adaptor)
- NFKBIA (NFKB inhibitor alpha)
- SPP1 (secreted phosphoprotein 1)
- TLR10 (toll like receptor 10)
- TLR5 (toll like receptor 5)
- TLR7 (toll like receptor 7)
- TLR8 (toll like receptor 8)
- TLR9 (toll like receptor 9)
- TRAF6 (TNF receptor associated factor 6)

Gene set: Toll-like Receptors Act through MYD88 Signaling
